Organism: Homo sapiens
Source: Harmonizome dataset GeneRIF Biological Term Annotations
Set type: biological term
Association: gene-biological term associations from literature-supported statements describing functions of genes
Measurement: association by literature curation

Genes (98):
ALOX15B, AMOT, APCS, APEX1, AREG, BAK1, BAX, BCL2, BCL2L1, BCL2L11, BID, BRCA2, BTRC, BZW2, CASC3, CCR5, CD28, CDH5, CEACAM1, CEBPA, CHRNA7, CLDN4, CPSF3, CXCL12, CYP27A1,
DIABLO, DLG1, DNM1, EGF, EGFR, EIF4A3, EMSY, EREG, ESR1, F8, FAAP24, FEN1, FLT3, FOXE1, GATA3, GCG, GCGR, HCN1, HIF1A, HLA-DOA, HLA-DOB, HMGB1, HTRA1, HTT, IFIH1,
IGF1R, IL10, IL1B, IL6, INS, INSR, KIF21A, KIT, KITLG, LCMT1, MAGOH, MCL1, MIR122, MIR125A, MIR218-1, MIR330, MIR497, MSH2, MSH6, MTOR, MUC16, MYC, NR3C1, NRG1, PPP1CC,
PPP1R13B, PPP1R13L, PRKAA2, PRKAR1A, PTEN, PTGIS, RAD51, RBM8A, SGK3, SIRT1, SNCA, SOD1, SP1, TDG, TET1, TGFB1, TIRAP, TP53, TP53BP2, TRB, TSLP, VEGFA, VWF

Gene set: mimic
